Organism: Schizosaccharomyces pombe
Source: Gene Ontology annotations
Aspect: molecular function
Evidence codes: IEA electronic annotation

Genes annotated directly: enables, IEA (12):
atp18 atp20 atp4 atp6 atp7 atp8 atp9 tim11 vma11 vma16 vma3 vma5

Further genes annotated to more specific terms (64):
- atp1 (F1F0 ATP synthase subunit alpha)
- atp14 (F1-ATPase subunit H)
- atp15 (F0-ATPase epsilon subunit Atp15)
- atp16 (F1-ATPase delta subunit atp16)
- atp17 (F0-ATPase subunit F)
- atp19 (F0-ATPase subunit K)
- atp2 (F1F0 ATP synthase subunit beta)
- atp3 (F1-ATPase gamma subunit atp3)
- atp5 (F0-ATPase delta subunit atp5)
- cob1 (cytochrome b, Cob1 (predicted))
- cox1 (cytochrome oxidase subunit 1)
- cox12 (cytochrome c oxidase subunit VIb)
- cox13 (cytochrome c oxidase subunit VIa)
- cox2 (cytochrome oxidase subunit 2)
- cox3 (cytochrome oxidase subunit 3)
- cox4 (cytochrome c oxidase subunit IV)
- cox5 (cytochrome c oxidase subunit V)
- cox6 (cytochrome c oxidase subunit VI)
- cox7 (cytochrome c oxidase subunit VII Cox7)
- cox8 (cytochrome c oxidase subunit VIII)
- cox9 (cytochrome c oxidase subunit VIIa)
- cta3 (P-type calcium transport ATPase Cta3)
- cyt1 (cytochrome c1 Cyt1)
- gdt1 (GDT1-like protein)
- gdt2 (GDT1-like protein)
- ght1 (plasma membrane high-affinity glucose:proton symporter Ght1)
- ght2 (plasma membrane glucose/fructose:proton symporter Ght2)
- ght3 (plasma membrane gluconate:proton symporter Ght3)
- ght4 (hexose transporter Ght4)
- ght5 (plasma membrane high-affinity glucose/fructose:proton symporter Ght5)
- ght6 (plasma membrane glucose/fructose:proton symporter Ght6)
- ght8 (hexose transporter Ght8)
- itr1
- itr2
- kha1 (potassium ion/proton antiporter Kha1)
- mae1 (plasma membrane malate/succinate:proton symporter Mae1)
- nhe1 (plasma membrane/prospore membrane sodium ion/proton antiporter Nhe1/Sod2)
- odc1 (2-oxoadipate/2-oxoglutarate transporter)
- pma1 (P3-type proton ATPase Pma1)
- pma2 (P3-type proton ATPase Pma2)
- qcr10 (ubiquinol-cytochrome-c reductase complex subunit Qcr10)
- qcr2 (ubiquinol-cytochrome-c reductase complex core protein Qcr2)
- qcr6 (ubiquinol-cytochrome-c reductase complex subunit 8)
- qcr7 (ubiquinol-cytochrome-c reductase complex subunit 6)
- rip1 (ubiquinol--cytochrome-c reductase catalytic subunit Rip1)
- sod22 (plasma membrane sodium ion/proton antiporter Sod22)
- SPOM_SPAC15A10.06 (CPA1 sodium ion/proton antiporter)
- SPOM_SPAC1B3.15C (vitamin H transporter)
- SPOM_SPCC18.02 (transporter)
- sst1 (calcium permease)
- sut1 (plasma membrane sucrose/maltose:proton symporter Sut1)
- thi9
- vcx1 (CaCA proton/calcium exchanger)
- vht1
- vma1 (V-type ATPase V1 domain-containing subunit A)
- vma10 (V-type ATPase V1 domain subunit G)
- vma13 (V-type ATPase V1 subunit H)
- vma2 (H(+)-transporting V1 sector ATPase subunit B)
- vma4 (V-type ATPase V1 subunit E)
- vma6 (V-type ATPase V0 subunit d)
- vma7 (V-type ATPase V1 subunit F)
- vma8 (V-type ATPase V1 subunit D)
- vma9 (V-type ATPase V0 subunit e)
- vph1 (V-type ATPase V0 subunit a)

GO term: proton transmembrane transporter activity
Enables the transfer of a proton from one side of a membrane to the other.
Identifier: GO:0015078
Synonyms: hydrogen ion transmembrane transporter activity; proton transporter activity
Parent terms: is a monoatomic cation transmembrane transporter activity
Child terms with annotated genes: cytochrome-c oxidase activity (11); quinol-cytochrome-c reductase activity (7); P-type proton-exporting transporter activity (3); proton channel activity (17); solute:proton symporter activity (14); monoamine:proton antiporter activity (1); proton-transporting ATPase activity, rotational mechanism (14); metal cation:proton antiporter activity (8); L-glutamate:proton antiporter activity (1)
